Cell type: classical inflammatory monocyte, lung
Species: Homo sapiens
Database: Human Reference Atlas ASCT+B tables
Located in: immune system of respiratory tract
Organ: lung

Gene markers (11):
C1orf162 S100A9 PTPRC CCR2 VCAN CD53 CORO1A FCER1G CLEC7A FCN1 CD14

Protein markers (1):
PTPRC
